Organism: Mus musculus
Source: Alliance of Genome Resources disease annotations
Evidence codes: IEA electronic annotation; TAS traceable author statement

Associated genes (5):
- Gpaa1 (GPI anchor attachment protein 1): implicated via orthology, IEA based on GPAA1 (Hsa)
- Lama1 (laminin, alpha 1): implicated via orthology, IEA based on LAMA1 (Hsa)
- Mab21l1 (mab-21-like 1): implicated via orthology, IEA based on MAB21L1 (Hsa)
- Pigk (phosphatidylinositol glycan anchor biosynthesis, class K): implicated via orthology, IEA based on PIGK (Hsa)
- Zfp423 (zinc finger protein 423): implicated, TAS (Zfp423<nur12>) PMID:17151198

Further genes annotated to more specific terms (289):
2700049A03Rik, 4933427D14Rik, Aars1, Aars2, Abcb7, Aco2, Afg3l1, Afg3l2, Agtr1a, Agtr1b, Ahi1, Ampd1, Ampd2, Ampd3, Ankfy1, Ano10, Ap1s2, Aptx, Arl13b, Arl3, Armc9, Atad3a, Atcay, Atg5, Atg7,
Atm, Atn1, Atp2b3, Atp8a2, Atr, Atxn1, Atxn10, Atxn1l, Atxn2, Atxn2l, Atxn3, Atxn7, Atxn7l2, B9d1, B9d2, Bak1, Bax, Bean1, Becn1, Bik, Brf1, Ca8, Cacna1a, Cacna1b, Cacna1e,
Cacna1g, Cacna2d2, Cacnb4, Camta1, Caprin1, Casp7, Cc2d2a, Ccdc22, Ccdc88c, Cdc40, Cdk18, Cdk5, Cep104, Cep120, Cep290, Cep41, Chmp1a, Chp1, Clp1, Coa7, Coasy, Coq4, Coq8a, Coq8b, Cplane1,
Cspp1, Cwf19l1, Dab1, Dnajc19, Dnmt1, Dpysl5, Eef2, Elovl4, Elovl5, Emc1, Exoc2, Exosc1, Exosc3, Exosc8, Exosc9, Fam149b, Fat2, Fgf14, Frmd4a, Fxn, Gdap2, Gemin5, Gfpt1, Gfpt2, Gon7,
Grid2, Grm1, Hdac4, Hspa1b, Hspa1l, Hspa2, Hspa8, Ifng, Ift140, Ift74, Il2, Il6, Inpp5e, Ints8, Itm2b, Itpr1, Itpr2, Itpr3, Kars1, Katnip, Kcnc3, Kcnd3, Kcnma1, Kif1c, L2hgdh,
Lage3, Lsm7, Mars2, Minpp1, Mks1, Mme, Mre11a, Msto1, mt-Atp6, mt-Nd1, Mtpap, Nav1, Nav2, Nav3, Ncoa7, Nkx6-2, Nop56, Nphp1, Nphp3, Nphp4, Nptx1, Nup107, Nup133, Ofd1, Optn,
Osgep, Oxr1, Pclo, Pcna, Pde6d, Pdyn, Pi4ka, Pibf1, Pik3r5, Pitrm1, Pld3, Pmpca, Pnkp, Pnpla6, Pnpla7, Pnpt1, Polg, Polg2, Polr3b, Ppil1, Ppp2r2a, Ppp2r2b, Ppp2r2c, Ppp2r2d, Prdm13,
Prdx3, Prkcg, Pum1, Rab3a, Rars2, Rere, Rfc1, Rnf216, Rpgrip1l, Rubcn, S100b, Sacs, Samd9l, Scyl1, Sepsecs, Setx, Sil1, Skor2, Slc18a2, Slc1a1, Slc1a3, Slc1a4, Slc1a5, Slc1a6, Slc1a7,
Slc25a46, Slc9a1, Snx13, Snx14, Snx25, Sptb, Sptbn1, Sptbn2, Sptbn4, Stub1, Sufu, Syne1, Syt14, Tardbp, Tbc1d23, Tbp, Tbpl1, Tbpl2, Tctn1, Tctn2, Tctn3, Tdp1, Tdp2, Tgm6, Th,
Thap11, Thg1l, Tldc2, Tmem138, Tmem216, Tmem218, Tmem231, Tmem237, Tmem240, Tmem67, Toe1, Togaram1, Top1mt, Tpp1, Tprkb, Trp53, Trp53rka, Trp53rkb, Trp63, Trp73, Trpc3, Tsen15, Tsen2, Tsen34, Tsen54,
Ttbk2, Ttc21b, Ttpa, Tuba4a, Tubb1, Tubb2a, Tubb2b, Tubb3, Tubb4a, Tubb4b, Tubb5, Tubb6, Twnk, Uba5, Ufm1, Vamp1, Vldlr, Vps11, Vps13a, Vps13c, Vps13d, Vps35l, Vps41, Vps51, Vps53,
Vrk1, Vwa3b, Washc5, Wdr4, Wdr73, Wdr81, Wwox, Xrcc1, Yrdc, Zfhx2, Zfhx3, Zfhx4, Zic1, Zic4

Disease: cerebellar disease
A brain disease that is characterized by damage to brain substance located in cerebellum; has symptom ataxia, has symptom dysarthria, and has symptom cerebellar cognitive affective syndrome.
Identifier: DOID:2786
Synonyms: cerebellar diseases; Cerebellar Disorder; cerebellar disorders; Cerebellar Dysfunction; Cerebellar Dysfunctions; Cerebellar Syndrome
Parent terms: is a brain disease
Child terms with annotated genes: L-2-hydroxyglutaric aciduria (1); Joubert syndrome (40); pontocerebellar hypoplasia (28); cerebellar hypoplasia (11); leukodystrophy and cerebellar atrophy (1); Dandy-Walker syndrome (9); primary cerebellar degeneration (204)
